pleura
Homo sapiens, Harmonizome dataset TISSUES Text-mining Tissue Protein Expression Evidence Scores

The delicate serous membrane that lines each half of the thorax of mammals and is folded back over the surface of the lung of the same side. (BRENDA Tissue and Enzyme Source Ontology, BTO_0001791)

Set type: tissue
Association: protein-tissue associations from automated text-mining of biomedical literature
Measurement: association by text-mining

Genes (1128):
MSLN, ADA, CALB2, CD34, KRT5, SMUG1, PTGER4, WT1, ALB, THBD, PDPN, CRP, NKX2-1, EGFR, ENO2, TP53, KRT7, CXCL8, FUT4, PLAT, CD86, TNF, CD4, PCLAF, CDKN2A,
AQP1, F8, PLG, TADA1, NF2, CD79A, KNG1, IL1B, KRT20, HBA2, NRAS, EFEMP1, FLCN, HRAS, HBA1, HBG2, KRAS, CD68, LYZ, TGFB1, CDH1, POLA2, IGF2, IL2, KRT19,
TBP, NAPSA, ALK, FCGR1A, PLA2G1B, SPP1, MPO, MMP9, ANXA5, NOTUM, ELANE, ERBB2, PLAU, IL6, BAX, ALPP, PTBP2, MFGE8, ZNF135, KLKB1, PTGS2, ALPG, ALPL, BHLHA15, ABL1,
ITGAM, BAP1, EVPL, JUN, TFRC, BCL2L1, CD5, RPL18A, MEFV, PARP1, CASP8, F3, NFE2, VCAM1, VEGFA, SERPINA1, COL18A1, PRAMEF6, ACE, FLNC, ABCB1, KAZALD1, SS18, COBLL1, SYP,
SST, CDH2, SCN10A, MTAP, CCL2, TEF, BCR, TIMP2, CSAD, MMP2, PLD5, CRKL, FN1, BIRC5, HBE1, CASP9, NAB2, CDKN1A, PTPRC, GSTT4, ICAM1, GSTT1, AKT1, MIB1, RASSF1,
SERPINE1, FTL, SPTB, SELE, CLDN4, FTH1, PGR, MUC1, HSPA4, F2, CD19, IL5, NCAM1, FLT4, APP, MLX, HDAC9, ESR1, NFKBIA, NF1, GSTM1, MET, TGFB2, SLC2A1, KLF1,
TERT, PLA2G4A, PRF1, ALOX5, TREM1, ITGAL, CDC50B, IFNA1, MMP1, B2M, EML4, PCNA, KAT5, TNFSF10, CA9, PLCE1, CD33, INS, CDX2, PTBP1, IL10, RNASE2CP, ITCH, ITGA4, EVX2,
PLCH2, ACTR1A, CD38, FOS, SFTPB, TOP1, CSF2, PPT1, LYN, CALD1, PSG9, SERPINF2, SSX4, SSX4B, STAT1, BCHE, MUC16, CCL3, MMP8, MYC, UPK3B, SERPINC1, CDK20, NPRL3, VEGFC,
SRC, LDB3, PAX8, HSP90AA1, AIFM1, MAPK8, CDK2, CD7, FLT1, ITGB3, SOD2, WIPF2, FCER2, AQP5, CARD17P, TF, TIMP1, CEBPE, NPRL2, DIABLO, TNFRSF1A, PSPH, CTSG, CD14, TXNL1,
ITGA2B, CCL11, CD99, GZMB, RARA, AGGF1, LTF, SEMA3G, MYB, HGF, NOTCH1, KLHL27, RASSF3, KLRK1, BEGAIN, GFAP, H3-7, PATE1, PGRMC1, STAT3, H3-3B, H3-3A, MFF, PAX2, GATA2,
PER1, HBZ, CDK1, IL2RA, NDUFS7, IL1A, HMBS, MDM2, SEBOX, JAK2, PTGDS, CDKN2B, IFNG, EBF3, IL17A, HLA-B, MLANA, HBB, EGR1, FADD, DEPDC1, DECR1, CCNB1, PLAUR, DES,
CCND1, ITGA5, GYPA, KLRD1, KLRC1, ACOT1, CD55, RHCE, MAPK14, IMPDH1, DAPK1, CSF3R, HCK, HLA-A, CA1, PTPN11, CTSC, CCL5, TLR4, CD36, IFNA2, EPOR, PRAMEF10, CD69, PAX5,
TNFSF9, SPN, ZBTB16, GYPE, EPCAM, CDAN1, FXYD1, LAMA5, C5AR1, DDO, IRF1, CSF1R, UROD, FCGR2A, SSX1, CHMP5, CD59, CASP2, SCARB2, HSF4, NUDT3, FNTA, CCR6, SERPINB2, HLA-G,
GATA1, APLF, PDLIM7, CR1, GSTA4, PSMA6, HLA-E, MGAM, PTPA, BCL2L11, CSF3, CXCL10, CDKN1B, DAZAP1, XAF1, CRX, PTPRD, GSTA1, RHD, CADM1, FGF2, PTPN12, WNT2, GSTA2, CAPS,
ACP3, IL3, CCR5, SP1, HSF1, GSTA3, HSF2, IGF1, ALAS2, EDRF1, PML, ZNF266, OS9, CHGA, RASSF5, HBQ1, FYB1, SCARB1, BAZ2A, BECN1, MUCL1, SFTPC, FGF7, CD58, GRB2,
IL4, DNAJA1, DDX39A, RSF1, BCL2, PLCG1, LARS1, CD44, CENPA, GFI1B, UGCG, PDZK1IP1, TAP1, CCNA1, LTA, BCL6, RDX, ANO1, SLC25A37, LAMP1, ITGB2, RUNX1, PTPN3, CAMTA1, PAAF1,
IL9R, TRIM25, RBM8A, SPHK1, DCK, ELF2, KRT18, BSG, CASP3, GPANK1, SMPD2, CDK4, SLC5A7, CCL22, STAT2, CD80, SPTA1, HLA-C, ACTB, COL1A2, FAT3, HDAC1, ACTG1, CRLF3, TXN,
KIF5B, SERPINB1, YY1, TMEM11, FGF9, BIRC2, TOP2B, ABCG2, AQP4, SYK, ERVW-1, ERMAP, RHAG, CCDC12, MMP3, MTOR, DPT, APAF1, MIR31, SELP, TAT, MAGEC1, GRAP, ZNF75CP, GAPDH,
FECH, HDAC6, PRAME, DNMT3B, GFI1, GZMA, YAP1, FGR, CACNA2D4, FAM131C, TAL1, CDC25C, ITLN1, STAT5A, TRIM22, SPI1, HSPA8, PRTN3, HBD, RECQL5, TOP3A, GDI1, PRKACB, CHEK1, BIRC3,
GNLY, CDA, TLR2, COTL1, THY1, MSN, RPAP3, LATS2, ZNF75A, NCR1, ALYREF, PTGES, PTEN, KLF3, SP100, MAF, CD6, CAT, TULP1, TRIP6, XIAP, EIF2S1, PLEKHG5, DNMT1, PLA2G2A,
HP, COPB2, FASLG, NSUN5P2, MIR210, PRKDC, CD226, SATB1, CD81, EIF2AK1, TAC1, ENG, MANEA, IGLV2-8, ANXA1, H4C3, H4C2, H4C1, H4C6, H4C5, H4C4, H4C12, H4C11, H4C9, H4C8,
H4C15, IFNB1, H4C14, PTPRO, H4C13, HMOX1, H4C16, CCR2, NUP88, WT1-AS, CP, AVEN, IGFBP3, POLD2, NUCLEOLIN, HPR, PGF, GSTP1, PLSCR1, NPS, SKP2, TFCP2, TNFRSF1B, POMC, CD46,
CCL17, CD83, CD9, CTSD, PDE4A, MYCL, PRPF19, ODC1, GLB1, FES, IL15, TMED5, PROC, IMPDH2, PTER, IRF2, NAT14, GART, FPR1, MXI1, MBTPS1, EBAG9, B3GAT1, VIM, REL,
ICAM3, NDUFA9, ZNF16, CELA3B, ICAM2, MAP3K20, MS4A7, VDR, CCR1, RELA, HNRNPF, CD47, PDGFRB, ATM, VWF, NEU3, ENO1, TNFRSF18, DAP, LTC4S, IL13, AMFR, CREB1, BCAM, RIGI,
MACROD1, PDCD4, PDGFB, CALM2, CALM3, CALM1, LYL1, RPS6KB1, LY6G6E, CDC25A, HEMGN, PDCD5, SRGN, FLT3, ABCC1, SLC29A1, DAB2, NLRP4, MICA, NR3C1, IER3IP1, MNDA, PPARG, RNF7, ACKR1,
MYO18A, MTURN, ITGA8, LMO2, MEIS1, CLCA4, LGALS7, IL18, ZHX2, HOXB2, ANPEP, KIR2DL2, NDRG2, GLIS2, MAPK3, VIRMA, PCBP2, JUND, KIR3DL1, KLF11, DOK2, C3AR1, NPM1, CTSB, CILK1,
KLF10, LY96, CKLF, HMGB1, CCNT1, CTRL, TRADD, CLCA2, SIRT1, SELPLG, CLCA1, ITGA2, LAMP2, CBL, HIF1A, CCR7, CFLAR, TYMP, IGHV3-30, NCR2, CD40, MECOM, C1R, CBFA2T3, RARS1,
DEK, APEH, F2R, ULBP2, H2AX, CXCL12, CTSS, APOB, CTDSPL2, RB1, JAK1, IL6R, IRF9, RAC1, CD93, KLRC2, BCL11A, GC, SREK1, NDRG1, GSN, PLA2G10, GPX1, LY6G5C, ABCC3,
SLC48A1, CALR, INSR, PHF23, CDK6, SOCS3, LPO, MAPK9, CCL13, KEL, ULBP1, GPX5, LCK, SELL, GPX4, PAEP, ADAM17, DNTT, EIF3A, GNG10, FUT7, HDAC3, HSPD1, C3, ERV3-1,
DDX12P, CRK, AHSP, DDIT4L, ZNF45, FCGR1CP, MLLT10, C18orf54, CDC37, CDC25B, ASNS, NFE2L2, CST7, POLDIP3, TLR3, MIR17, CXCR2, STAT5B, SUZ12, HDAC2, KMT2A, PRMT1, C19orf48P, CD40LG, SLC11A1,
LY6G6C, GPLD1, ETS1, FYN, CTSH, PCBP1, RAC3, CCND2, TLR1, DNAH8, EIF2AK3, HADHA, CD177, EZH2, ASRGL1, MIR22, NMT2, RNASEH2A, ATF2, DNMT3A, TNFSF13B, CASP7, LGALS4, HOXA10, CD276,
PNPLA2, OAT, KAT2B, CCND3, C1S, MGAT4C, MKRN2, MAP2K3, PEF1, PPP1CC, SNX25, CPA6, PRDM11, BTK, HRH2, CSNK2A1, ZCRB1, GRWD1, LSP1, CPB1, AK6, GASK1B, AIRE, TFR2, TYMS,
MIR21, SLC4A1, VAV1, H2BC26, H2BC18, ZSCAN1, DPAGT1, H2BC9, THBS1, MYEOV, RAB5B, DNAJB1, H2BC5, IRF8, MRC1, TUBA1A, TESC, TYK2, SNRPB2, IL1RN, CXCL6, CUEDC2, CASP6, MAFB, H2BC1,
MX1, SRP19, GSTA5, PRAM1, TSPO, UBASH3B, CCN3, P2RY2, ECI1, DNAJC2, NUP98, HOXB6, ZNF367, STAC, H2BC7, H2BC4, PTPRU, WDR76, GPR4, NOS2, MYADM, STMN1, PGM1, ZNF324, IDH2,
MAPKAPK2, RMDN2, FUT1, HDAC4, PRDX5, CEBPB, H1-2, ZBTB24, ABL2, ERCC1, ABCB7, BRAP, CTSZ, RALBP1, HBS1L, GLO1, IRAK2, ITGB1, HSPA6, MMP10, FERMT3, TLR9, F10, TIMM9, CAMP,
FCHSD2, CSN1S1, ZNF263, PRDM2, MVP, E2F1, BCL6B, HTRA2, ATG5, IFNA17, HAMP, NCF1C, TNFRSF10B, CD63, PFDN2, CST9, SDHAF2, CIAPIN1, ABCB6, IFNA21, GSTM3, PUS3, PTGS1, DDIT4, ALCAM,
CDK9, GPER1, MAP2K1, ARPP19, FOSL1, GHDC, PRNT, CD2, SRI, DDIT3, ZNF304, MIR221, CMTM8, PIGA, CCL15, PICALM, TFAP2A, EIF3G, NCF1, MORC3, MZF1, MAN2B2, CTCF, PLA2G6, SUPT16H,
RELB, TIMM10, CERS1, XBP1, KIR2DL1, EIF4E, HNRNPH3, DDX10, RBPJ, DAPK2, MGAT3, LOX, TAL2, MRAP, NELFCD, MUC21, KLF13, RAC2, IKBKB, MYBL2, VSIR, CCL3L1, CAST, DTYMK, CIB1,
AXL, NOS3, MYCBP, ZFPM1, CASP4, POU2F1, PTPN13, BAG1, SNX19, CPOX, ALDH8A1, PTAFR, APOE, IGFBP7, CDC42, CIITA, ALAS1, ATG9B, MNX1, GADD45A, HSPA1B, ACYP1, TRIM24, HBEGF, MS4A3,
HBG1, KLF2, EPO, TNS1, M6PR, ACYP2, NUP214, AHCY, CREBBP, RETN, ETNK2, CAB39L, DHFR, CD300LF, RPS19, ALDH3B2, AKR1B1, CYP1A1, PARVG, SLC7A13, KIR2DL3, IL21, PTPN9, GET1, ANKHD1,
PRMT5, MIR212, NAGPA, LIG4, EIF4G1, TLR10, KLF8, EIF4EBP1, PXN, PRDX4, IFI16, MARS1, CASP10, GPR176, TFPI2, ZMAT3, ATG7, PLK1, RCC1, CD37, SMPD1, ASH2L, HNRNPK, CXCR4, LIN52,
NQO2, HPGDS, AKR1C3, SF3B1, LBP, HDAC8, PDE7B, PPIL2, SRRM2, STX10, NEU2, RPL7, SERPINA5, AHR, FGFR1, NCF2, MECP2, LDHA, ESAM, TERF1, PPP6C, MS4A1, LIN37, PRSS3, FBXW7,
PTS, HOXA9, CD82, MX2, MNT, BEX2, RARB, CD200, CFP, FCN2, PPP2CA, OSM, ADAM15, MTMR12, HSPA1A, RETREG1, GUSB, RPL13A, PPP5C, PTPN6, PPP3CC, F12, PDE4C, ZNF629, ZNF763,
ZNF501, IDO1, TOM1, CD302, PPP2CB, C1QBP, PPP2R5E, C5, HOXA11, IGKV3-20, PBXIP1, ZNF569, SF3B2, BEX1, CAPN2, MMP7, AKR1C1, MYLK, SHB, WEE1, DDX43, SERPINB10, CCL4, EPB42, LGALS3,
RPSA, DLK1, FAAH, SDC2, PPARA, ZNF12, RBMS1, PPEF1, MGAT5, TDG, ZNF160, CCNE2, PDE4D, BMI1, DR1, ZNF44, RO60, FCGR2B, PPP1CB, CFH, IL24, CD151, MYD88, PCSK7, KLRB1,
ETV7, EIF4EBP2, ENDOG
